Organism: Mus musculus
Source: Alliance of Genome Resources curated wild-type expression (part 3 of 4)
Aspect: anatomical structure
Further genes annotated only to more specific terms: 1019

Genes expressed here, continued:
- Prkca: (TS22, RNA in situ) PMID:14681479
- Kit: (TS26, RNA in situ) PMID:25736805; (TS28, RNA in situ) PMID:25736805; 1 more
- Gtf2e1: (TS22, RNA in situ) PMID:14681479
- Atm: (TS22, RNA in situ) PMID:14681479
- Hlf: (TS22, RNA in situ) PMID:14681479
- Iars2: (TS22, RNA in situ) PMID:14681479
- Ghrh (growth hormone releasing hormone): (TS22, RNA in situ) PMID:14681479
- Cpz: (TS22, RNA in situ) PMID:14681479
- Aldoa: (TS22, RNA in situ) PMID:14681479; (TS22, RNA in situ) PMID:17626619
- Htr7: (TS28, RT-PCR)
- Cadm3: (TS28, immunohistochemistry) PMID:15893517
- Msx2: (TS20, RNA in situ) PMID:8887328
- Hcrtr1: (TS28, RT-PCR)
- Atp6v0b: (TS22, RNA in situ) PMID:14681479
- Frzb: (TS28, RT-PCR); (TS22, RNA in situ) PMID:14681479
- Ndufs2: (TS22, RNA in situ) PMID:14681479
- Gnpat: (TS22, RNA in situ) PMID:14681479
- Hoxa2: (TS23, RNA in situ) PMID:21267068; (TS22, RNA in situ) PMID:1352886; 2 more
- Ahcy (S-adenosylhomocysteine hydrolase): (TS22, RNA in situ) PMID:14681479
- Efna3: (TS22, RNA in situ) PMID:14681479
- Suclg2: (TS22, RNA in situ) PMID:14681479; (TS22, RNA in situ) PMID:17626619
- Kirrel3: (TS24, RNA in situ) PMID:22205279
- Clock (clock circadian regulator): (TS28, western) PMID:41501308
- Yars1: (TS22, RNA in situ) PMID:14681479
- Klf13: (TS22, RNA in situ) PMID:14681479
- Elk3: (TS22, RNA in situ) PMID:14681479
- Coasy: (TS28, northern) PMID:11980892
- Gpr6: (TS28, RT-PCR)
- Adar: (TS22, RNA in situ) PMID:14681479
- Sox11: (TS22, RNA in situ) PMID:14681479
- Lpl: (TS22, RNA in situ) PMID:14681479
- Prrx1: (TS22, RNA in situ) PMID:14681479
- Fmr1: (TS28, northern) PMID:19362146
- Slc44a5: (TS23, RNA in situ) PMID:21267068
- Mirg: (TS21, RNA in situ) PMID:22033866
- Trp53inp1: (TS22, RNA in situ) PMID:14681479
- Kifc2 (kinesin family member C2): (TS22, RNA in situ) PMID:14681479
- Cerk: (TS22, RNA in situ) PMID:14681479
- Slc12a9: (TS22, RNA in situ) PMID:14681479
- Hspb8: (TS22, RNA in situ) PMID:14681479
- Nfib: (TS22, RNA in situ) PMID:14681479
- Rtn1: (TS28, RNA in situ) PMID:14664809
- Ebf1: (TS22, immunohistochemistry) PMID:8756438; (TS22, RNA in situ) PMID:14681479
- Slc17a8: (TS23, RNA in situ) PMID:21267068
- Clu: (TS22, RNA in situ) PMID:14681479
- Aacs: (TS22, RNA in situ) PMID:14681479
- Hk2: (TS22, RNA in situ) PMID:14681479; (TS22, RNA in situ) PMID:17626619
- Slc1a1: (TS22, RNA in situ) PMID:14681479
- Pnp: (TS22, RNA in situ) PMID:14681479
- Scmh1: (TS21, RNA in situ) PMID:10653359
- Mars1: (TS22, RNA in situ) PMID:14681479
- Uchl4: (TS23, RNA in situ) PMID:21267068
- Nav1: (TS26, RNA in situ) PMID:15797708
- Gcat (glycine C-acetyltransferase (2-amino-3-ketobutyrate-coenzyme A ligase)): (TS22, RNA in situ) PMID:14681479
- Mtcl3: (TS22, RNA in situ) PMID:14681479
- Acot7: (TS22, RNA in situ) PMID:14681479
- Gstm4: (TS22, RNA in situ) PMID:14681479
- Mau2: (TS22, RNA in situ) PMID:14681479
- Sall3: (TS23, RNA in situ) PMID:21267068
- Pkm: (TS22, RNA in situ) PMID:17626619; (TS22, RNA in situ) PMID:14681479
- Akr1b1: (TS22, RNA in situ) PMID:14681479
- Fgfr1 (fibroblast growth factor receptor 1): (TS22, RNA in situ) PMID:14681479; (TS28, northern) PMID:8382556
- Neil3: (TS23, RT-PCR) PMID:19426544; (TS26, RT-PCR) PMID:19426544; 1 more
- Znrd2: (TS24, RNA in situ) PMID:10512749
- Smad5: (TS22, RNA in situ) PMID:14681479
- Sgk3: (TS22, RNA in situ) PMID:14681479
- Map2k1: (TS22, RNA in situ) PMID:14681479
- Nek6: (TS22, RNA in situ) PMID:14681479
- Rnaset2a (ribonuclease T2A): (TS22, RNA in situ) PMID:14681479
- Entpd6: (TS22, RNA in situ) PMID:14681479
- Prc1: (TS22, RNA in situ) PMID:14681479
- Uncx: (TS22, RNA in situ) PMID:14681479
- Cacna1h: (TS23, RNA in situ) PMID:12060068; (TS20, RNA in situ) PMID:12060068
- Stil: (TS22, RNA in situ) PMID:14681479
- Snhg8: (TS22, RNA in situ) PMID:14681479
- Lss: (TS22, RNA in situ) PMID:14681479
- Bub1b: (TS22, RNA in situ) PMID:14681479
- Btg2: (TS20, RNA in situ) PMID:18195048
- Pak1: (TS22, RNA in situ) PMID:14681479
- Slc1a3: (TS23, RNA in situ) PMID:8601800; (TS23, RNA in situ) PMID:21267068; 2 more
- Rnf11 (ring finger protein 11): (TS22, RNA in situ) PMID:14681479
- Frat2 (frequently rearranged in advanced T cell lymphomas 2): (TS22, RNA in situ) PMID:14681479
- Bco1: (TS22, RNA in situ) PMID:14681479
- Dazap1: (TS22, RNA in situ) PMID:14681479
- Hmgcs2: (TS22, RNA in situ) PMID:14681479
- Impa1: (TS22, RNA in situ) PMID:14681479
- Srebf1: (TS22, RNA in situ) PMID:14681479
- Nudt2: (TS22, RNA in situ) PMID:14681479
- Ptf1a: (TS20, immunohistochemistry) PMID:20004188
- Nfkb1: (TS22, RNA in situ) PMID:14681479
- Nbea: (TS28, RT-PCR) PMID:15071111
- Cfap410: (TS22, RNA in situ) PMID:14681479
- Id2: (TS24, RNA in situ) PMID:7637581
- Pmm1: (TS22, RNA in situ) PMID:14681479
- Galnt14: (TS22, RNA in situ) PMID:14681479
- Nhlh1: (TS21, RNA in situ) PMID:1729708
- Mdk: (TS22, immunohistochemistry) PMID:7867507; (TS22, RNA in situ) PMID:14681479
- Plcb1: (TS22, RNA in situ) PMID:14681479
- Hmgcll1: (TS22, RNA in situ) PMID:14681479
- Art1: (TS22, RNA in situ) PMID:14681479
- Foxa2: (TS22, RNA in situ) PMID:14681479
- Ctnna1: (TS22, RNA in situ) PMID:14681479
- Slc25a27: (TS23, RNA in situ) PMID:21267068
- Plcxd2: (TS22, RNA in situ) PMID:14681479
- Syncrip: (TS22, RNA in situ) PMID:14681479
- Igsf5: (TS22, RNA in situ) PMID:14681479
- Gria1: (TS22, RNA in situ) PMID:17953485; (TS22, RNA in situ) PMID:14681479
- Arx: (TS22, RNA in situ) PMID:14681479; (TS22, RNA in situ) PMID:17953485; 1 more
- Pnpla6: (TS28, RNA in situ) PMID:10640712
- Cyp3a11: (TS22, RNA in situ) PMID:14681479
- Rars1: (TS22, RNA in situ) PMID:14681479
- Snca: (TS22, immunohistochemistry) PMID:19885730; (TS20, immunohistochemistry) PMID:19885730; 3 more
- Nkx2-1: (TS22, RNA in situ) PMID:14681479
- Tmem132e: (TS23, RNA in situ) PMID:21267068
- Kif5b: (TS22, RNA in situ) PMID:14681479
- Acaa2: (TS22, RNA in situ) PMID:14681479
- Csgalnact1: (TS22, RNA in situ) PMID:14681479
- Vdac2: (TS22, RNA in situ) PMID:14681479
- Nrsn1: (TS28, western) PMID:16527258
- Dscaml1: (TS22, RNA in situ) PMID:12051741; (TS20, RNA in situ) PMID:12051741
- Aldh1l1 (aldehyde dehydrogenase 1 family, member L1): (TS22, RNA in situ) PMID:14681479
- Sv2c: (TS22, RNA in situ) PMID:14681479
- Gpx6: (TS22, RNA in situ) PMID:14681479
- Sv2a (synaptic vesicle glycoprotein 2a): (TS22, RNA in situ) PMID:14681479; (TS24, immunohistochemistry) PMID:23937191; 1 more
- Nell1 (NEL-like 1): (TS25, RNA in situ) PMID:22157752
- Dkk3: (TS22, RNA in situ) PMID:14681479
- Slc25a1 (solute carrier family 25 (mitochondrial carrier, citrate transporter), member 1): (TS23, RNA in situ) PMID:21267068
- Htr1a (5-hydroxytryptamine (serotonin) receptor 1A): (TS20, RNA in situ) PMID:18499474
- Slc13a2: (TS22, RNA in situ) PMID:14681479; (TS23, RNA in situ) PMID:21267068
- Cdh1: (TS20, immunohistochemistry) PMID:20004188
- Gys1: (TS22, RNA in situ) PMID:14681479
- Postn: (TS21, immunohistochemistry) PMID:18040074; (TS20, immunohistochemistry) PMID:18040074
- Pank4: (TS22, RNA in situ) PMID:14681479
- Ehmt2: (TS22, RNA in situ) PMID:14681479
- Iars1: (TS22, RNA in situ) PMID:14681479
- Coro1c: (TS28, western) PMID:15813925
- Nars1: (TS22, RNA in situ) PMID:14681479
- Runx1t1: (TS22, RNA in situ) PMID:14681479
- Suox: (TS22, RNA in situ) PMID:14681479
- Nrip1: (TS22, RNA in situ) PMID:14681479
- Pou2f2: (TS20, RNA in situ) PMID:1550677
- Tcf7: (TS22, RNA in situ) PMID:14681479
- Ddah1: (TS22, RNA in situ) PMID:14681479
- Foxb1: (TS22, RNA in situ) PMID:9878737; (TS22, RNA in situ) PMID:14681479; 2 more
- Dlk1: (TS22, RNA in situ) PMID:14681479
- Gpr37: (TS28, RT-PCR)
- Cops2: (TS22, RNA in situ) PMID:14681479
- Ntm: (TS22, RNA in situ) PMID:14681479
- Macroh2a1: (TS22, RNA in situ) PMID:14681479
- Atp2b2: (TS22, RNA in situ) PMID:14681479
- Pde9a: (TS22, RNA in situ) PMID:14681479
- Gars1: (TS22, RNA in situ) PMID:14681479
- Stmn4: (TS22, RNA in situ) PMID:14681479
- Gabrb1: (TS22, RNA in situ) PMID:14681479; (TS22, RNA in situ) PMID:17953485
- Fgf3 (fibroblast growth factor 3): (TS22, RNA in situ) PMID:16123981
- Tgm3: (TS22, RNA in situ) PMID:14681479
- Wt1: (TS22, RNA in situ) PMID:14681479; (TS23, RNA in situ) PMID:8382938
- Aadac: (TS22, RNA in situ) PMID:14681479
- Cmas: (TS22, RNA in situ) PMID:14681479
- Ptn: (TS22, immunohistochemistry) PMID:7867507
- Sertad4b: (TS22, RNA in situ) PMID:14681479
- Isl1: (TS22, RNA in situ) PMID:14681479; (TS26, immunohistochemistry) PMID:21945624; 1 more
- Elmo1: (TS28, RNA in situ) PMID:31521773; (TS25, RNA in situ) PMID:31521773
- Slc31a1: (TS22, RNA in situ) PMID:14681479
- Atoh1: (TS24, knock-in reporter) PMID:16202707; (TS20, knock-in reporter) PMID:16202707; 3 more
- Usp2 (ubiquitin specific peptidase 2): (TS21, immunohistochemistry) PMID:14686789
- Psd2: (TS28, RNA in situ) PMID:16707115
- Cdh20 (cadherin 20): (TS22, RNA in situ) PMID:14681479
- Tubb3: (TS28, immunohistochemistry) PMID:19853839
- Anp32a: (TS22, RNA in situ) PMID:14681479
- Mir9-2hg: (TS22, RNA in situ) PMID:14681479
- Med1: (TS26, RNA in situ) PMID:12270043; (TS23, RNA in situ) PMID:12270043; 2 more
- Wnt1: (TS23, northern) PMID:3594566
- Cripto: (TS28, RNase protection) PMID:7916676
- Nradd: (TS23, RNA in situ) PMID:21267068
- Dtd1: (TS22, RNA in situ) PMID:14681479
- Man2b2: (TS22, RNA in situ) PMID:14681479
- Adcy4: (TS28, RT-PCR)
- Hmgcs1: (TS22, RNA in situ) PMID:14681479
- Taldo1: (TS22, RNA in situ) PMID:14681479
- Nrgn: (TS28, RT-PCR) PMID:20693275
- Gprin1: (TS27, RNA in situ) PMID:18729205; (TS23, RNA in situ) PMID:18729205
- Etv1: (TS22, RNA in situ) PMID:16691566; (TS26, RNA in situ) PMID:25736805; 1 more
- Nadsyn1: (TS22, RNA in situ) PMID:14681479
- Slc24a3: (TS23, RNA in situ) PMID:21267068
- Efna2: (TS22, RNA in situ) PMID:14681479
- Gmps: (TS22, RNA in situ) PMID:14681479
- Elovl6: (TS22, RNA in situ) PMID:14681479
- Pafah1b2: (TS22, RNA in situ) PMID:14681479
- Kcnip3: (TS28, RT-PCR) PMID:16112838
- Cdc14a: (TS22, RNA in situ) PMID:14681479
- Asrgl1: (TS22, RNA in situ) PMID:14681479
- Parvb: (TS22, RNA in situ) PMID:14681479
- Lypd8l (LY6/PLAUR domain containing 8 like): (TS23, RNA in situ) PMID:21267068
- Cdnf: (TS28, RT-PCR) PMID:17611540
- Eps8l3: (TS22, RNA in situ) PMID:14681479
- Rpn2: (TS22, RNA in situ) PMID:14681479
- Idh3b: (TS22, RNA in situ) PMID:17626619; (TS22, RNA in situ) PMID:14681479
- Golga4: (TS22, RNA in situ) PMID:14681479
- Zbtb20: (TS22, RNA in situ) PMID:14681479; (TS22, RNA in situ) PMID:17953485
- Msx1: (TS20, RNA in situ) PMID:8887328
- Erbb4: (TS26, RNA in situ) PMID:9342050; (TS23, RNA in situ) PMID:9342050; 1 more
- Slc27a1: (TS23, RNA in situ) PMID:21267068; (TS22, RNA in situ) PMID:14681479
- Mlycd: (TS22, RNA in situ) PMID:14681479
- Pax2: (TS23, RNA in situ) PMID:1283313; (TS22, RNA in situ) PMID:14681479; 5 more
- Zbtb18: (TS22, RNA in situ) PMID:14681479
- Cdk5r1: (TS23, RNA in situ) PMID:8090221; (TS22, RNA in situ) PMID:14681479
- Atp6v1e1: (TS22, RNA in situ) PMID:14681479
- Elovl5: (TS22, RNA in situ) PMID:14681479
- Stk38: (TS22, RNA in situ) PMID:14681479
- Cyp26b1: (TS22, RNA in situ) PMID:14681479
- Apba2: (TS22, RNA in situ) PMID:14681479
- Kcnb2: (TS20, RNA in situ) PMID:20015959
- Zfp2: (TS20, RNA in situ) PMID:3409867
- En2: (TS27, northern) PMID:2892757; (TS25, northern) PMID:2892757
- Papss1: (TS22, RNA in situ) PMID:14681479
- Skor2: (TS20, RNA in situ) PMID:18522874; (TS20, immunohistochemistry) PMID:18522874
- Gnai2: (TS22, RNA in situ) PMID:14681479
- Hoxb5: (TS23, immunohistochemistry) PMID:8930688; (TS26, immunohistochemistry) PMID:8930688; 3 more
- Slc18a2 (solute carrier family 18 (vesicular monoamine), member 2): (TS22, RNA in situ) PMID:14681479; (TS23, RNA in situ) PMID:21267068
- Slc6a2: (TS28, RT-PCR) PMID:17408864
- Tle1 (transducin-like enhancer of split 1): (TS22, RNA in situ) PMID:14681479
- Clca3b: (TS28, RT-PCR) PMID:19210762
- Ext1: (TS22, RNA in situ) PMID:14681479
- Syt1: (TS22, RNA in situ) PMID:14681479
- A330009N23Rik: (TS23, RNA in situ) PMID:21267068
- Vegfa: (TS24, immunohistochemistry) PMID:41015105
- Calb2: (TS22, RNA in situ) PMID:17953485; (TS22, RNA in situ) PMID:14681479
- Syt6: (TS22, RNA in situ) PMID:17953485; (TS22, RNA in situ) PMID:14681479
- Farsb (phenylalanyl-tRNA synthetase, beta subunit): (TS22, RNA in situ) PMID:14681479
- Cdh3: (TS28, RNA in situ) PMID:17278136; (TS22, RNA in situ) PMID:14681479
- Pold1: (TS22, RNA in situ) PMID:14681479
- Slc5a3: (TS22, RNA in situ) PMID:14681479
- Ube2k: (TS22, RNA in situ) PMID:14681479
- Got2 (glutamatic-oxaloacetic transaminase 2, mitochondrial): (TS22, RNA in situ) PMID:14681479
- Serpinb6a: (TS23, RNA in situ) PMID:9174240
- Llgl1: (TS22, RNA in situ) PMID:14681479
- Manf: (TS28, RT-PCR) PMID:18718866
- Hk3: (TS22, RNA in situ) PMID:17626619
- Auts2: (TS22, RNA in situ) PMID:14681479
- Per1: (TS28, western) PMID:41501308
- Pgam2: (TS22, RNA in situ) PMID:17626619; (TS22, RNA in situ) PMID:14681479
- Ces2g: (TS22, RNA in situ) PMID:14681479
- Pde3a: (TS22, RNA in situ) PMID:14681479
- Pou4f1: (TS24, RNA in situ) PMID:16364898; (TS27, immunohistochemistry) PMID:8645597; 3 more
- Pomgnt1: (TS22, RNA in situ) PMID:14681479
- Hsd17b10 (hydroxysteroid (17-beta) dehydrogenase 10): (TS22, RNA in situ) PMID:14681479
- Cln3: (TS24, RNA in situ) PMID:27453211
- Fgf14: (TS22, RNA in situ) PMID:17953485; (TS22, RNA in situ) PMID:10640713; 2 more
- Psap: (TS22, RNA in situ) PMID:14681479
- Cbx1: (TS22, RNA in situ) PMID:14681479
- Slc27a6: (TS22, RNA in situ) PMID:14681479
- Atp7b: (TS22, RNA in situ) PMID:14681479
- Map2k6: (TS22, RNA in situ) PMID:14681479
- Sbk1: (TS22, RNA in situ) PMID:14681479
- Map3k5: (TS22, RNA in situ) PMID:14681479
- Ube3c: (TS22, RNA in situ) PMID:14681479
- Ttyh1: (TS22, RNA in situ) PMID:17953485; (TS22, RNA in situ) PMID:14681479
- Slc30a3: (TS23, RNA in situ) PMID:21267068; (TS27, RNA in situ) PMID:12401442
- Hs3st4: (TS22, RNA in situ) PMID:14681479
- Cyp7b1: (TS22, RNA in situ) PMID:14681479
- Ttl (tubulin tyrosine ligase): (TS22, RNA in situ) PMID:14681479
- Slco3a1: (TS23, RNA in situ) PMID:21267068
- Six2 (sine oculis-related homeobox 2): (TS22, RNA in situ) PMID:14681479
- Rxrg: (TS22, RNA in situ) PMID:14681479
- Tspan5: (TS24, RNA in situ) PMID:11472858; (TS22, RNA in situ) PMID:11472858; 1 more
- Col4a1: (TS22, RNA in situ) PMID:14681479
- Dhcr24: (TS22, RNA in situ) PMID:14681479
- Nos1: (TS22, RNA in situ) PMID:14681479; (TS21, immunohistochemistry) PMID:22262671; 3 more
- Ywhag: (TS22, RNA in situ) PMID:14681479
- B4gat1: (TS22, RNA in situ) PMID:14681479
- Ephb3: (TS24, RNA in situ) PMID:7478528
- B3gnt5: (TS25, RNA in situ) PMID:11384981
- Fubp3: (TS22, RNA in situ) PMID:14681479
- Nfix: (TS22, RNA in situ) PMID:14681479
- Tac1: (TS22, RNA in situ) PMID:14681479; (TS22, RNA in situ) PMID:17953485
- Prdx1: (TS22, RNA in situ) PMID:14681479
- Atp6v1b2 (ATPase, H+ transporting, lysosomal V1 subunit B2): (TS22, RNA in situ) PMID:14681479
- Spred2: (TS20, knock-in reporter) PMID:20882678; (TS21, knock-in reporter) PMID:20882678
- Enpp2: (TS22, RNA in situ) PMID:14681479
- Cda (cytidine deaminase): (TS22, RNA in situ) PMID:14681479
- Polr1e: (TS22, RNA in situ) PMID:14681479
- Gpd1: (TS22, RNA in situ) PMID:14681479
- Phc1: (TS21, RNA in situ) PMID:10653359; (TS22, RNA in situ) PMID:14681479
- Sox4: (TS22, RNA in situ) PMID:14681479
- Esrrg: (TS28, RT-PCR)
- Ddx3x: (TS22, RNA in situ) PMID:14681479
- Irx2: (TS22, RNA in situ) PMID:14681479
- Slitrk1: (TS28, western) PMID:18794888
- Th: (TS23, RNA in situ) PMID:21267068; (TS22, RNA in situ) PMID:14681479
- Acly: (TS28, knock-in reporter) PMID:14662765; (TS22, RNA in situ) PMID:14681479
- Slc43a2: (TS23, RNA in situ) PMID:21267068
- Ephb1: (TS22, RNA in situ) PMID:14681479
- Vamp2: (TS22, RNA in situ) PMID:14681479
- Pi4ka: (TS22, RNA in situ) PMID:14681479
- Unc5c (unc-5 netrin receptor C): (TS22, RNA in situ) PMID:16364898
- Snx30: (TS22, RNA in situ) PMID:14681479
- Man1a2: (TS22, RNA in situ) PMID:14681479
- Vasp: (TS28, western) PMID:10069337
- L3mbtl1: (TS22, RNA in situ) PMID:14681479
- Chrnb4: (TS22, RNA in situ) PMID:17953485; (TS22, RNA in situ) PMID:14681479
- Ppp2r1a: (TS22, RNA in situ) PMID:14681479
- Dgkq: (TS22, immunohistochemistry) PMID:24079595
- Syt10: (TS22, RNA in situ) PMID:14681479
- Sox5: (TS22, RNA in situ) PMID:14681479
- Tkt: (TS22, RNA in situ) PMID:14681479
- Sdhd: (TS22, RNA in situ) PMID:17626619; (TS22, RNA in situ) PMID:14681479
- Pigs: (TS22, RNA in situ) PMID:14681479
- Gpx3: (TS22, RNA in situ) PMID:14681479
- Taf3: (TS22, RNA in situ) PMID:14681479
- Trit1: (TS22, RNA in situ) PMID:14681479
- Lpar1: (TS27, RNA in situ) PMID:9717712; (TS28, RNA in situ) PMID:9717712
- Lrig1: (TS22, RNA in situ) PMID:14681479
- Pde1a: (TS22, RNA in situ) PMID:14681479
- Gpc6: (TS21, RNA in situ) PMID:10480909
- Ccnl2: (TS22, RNA in situ) PMID:14681479
- Cdr1os: (TS28, RT-PCR) PMID:29887379
- Capn7 (calpain 7): (TS28, RT-PCR)
- Vps26c: (TS22, RNA in situ) PMID:14681479
- Dnajc16: (TS22, RNA in situ) PMID:14681479
- Papola: (TS22, RNA in situ) PMID:14681479
- Gad1: (TS20, RNA in situ) PMID:10931484; (TS20, RNA in situ) PMID:17492625; 4 more
- Slc4a4: (TS23, RNA in situ) PMID:21267068
- Nt5c2: (TS22, RNA in situ) PMID:14681479
- Gpt: (TS22, RNA in situ) PMID:14681479
- Ptch2: (TS28, RT-PCR)
- Phf8: (TS24, RNA in situ) PMID:16199551
- Kyat1: (TS22, RNA in situ) PMID:14681479
- Gpam (glycerol-3-phosphate acyltransferase, mitochondrial): (TS22, RNA in situ) PMID:14681479
- Agpat5: (TS22, RNA in situ) PMID:14681479
- Itga3 (integrin alpha 3): (TS22, RNA in situ) PMID:14681479
- Hagh: (TS22, RNA in situ) PMID:14681479
- Ctnna2: (TS22, immunohistochemistry) PMID:16691566; (TS22, RNA in situ) PMID:16691566; 1 more
- Cox5a: (TS22, RNA in situ) PMID:14681479
- Nr5a2: (TS22, RNA in situ) PMID:14681479
- Ube4b: (TS22, RNA in situ) PMID:14681479
- Tlx1: (TS20, RNA in situ) PMID:7908826; (TS21, RNA in situ) PMID:7908826; 2 more
- Pcyt1b: (TS26, RT-PCR) PMID:12842190; (TS22, RNA in situ) PMID:14681479; 1 more
- Naip1: (TS21, RNA in situ) PMID:11930148; (TS20, RNA in situ) PMID:11930148
- Txnrd1: (TS22, RNA in situ) PMID:14681479
- Slc38a10: (TS22, RNA in situ) PMID:14681479
- Tfap2b: (TS21, RNA in situ) PMID:7555706
- Bambi: (TS22, RNA in situ) PMID:14681479
- Tk1: (TS22, RNA in situ) PMID:14681479
- Ets1 (Ets proto-oncogene 1, transcription factor): (TS22, RNA in situ) PMID:14681479
- Calcb: (TS22, RNA in situ) PMID:14681479
- Slc25a3: (TS22, RNA in situ) PMID:14681479
- Alk: (TS22, RNA in situ) PMID:16458083; (TS23, immunohistochemistry) PMID:16458083; 6 more
- Cryzl1: (TS22, RNA in situ) PMID:14681479
- Srpk1: (TS22, RNA in situ) PMID:14681479
- Cdk1: (TS22, RNA in situ) PMID:14681479
- Cdh8: (TS22, RNA in situ) PMID:14681479; (TS22, RNA in situ) PMID:17953485; 3 more
- Sema3f: (TS22, RNA in situ) PMID:9875739; (TS26, RNA in situ) PMID:20006658
- Prune1: (TS22, RNA in situ) PMID:14681479
- Sfrp2: (TS20, RNA in situ) PMID:9853965; (TS22, RNA in situ) PMID:14681479
- Cyp2j9: (TS22, RNA in situ) PMID:14681479
- Map3k12: (TS22, RNA in situ) PMID:14681479
- Igfbpl1: (TS22, RNA in situ) PMID:14681479; (TS22, RNA in situ) PMID:17953485
- Ifit1: (TS22, RNA in situ) PMID:14681479
- Abcg1: (TS22, RNA in situ) PMID:14681479
- Fkbp3 (FK506 binding protein 3): (TS22, RNA in situ) PMID:14681479
- Cyp4f14: (TS22, RNA in situ) PMID:14681479
- Kif11: (TS22, RNA in situ) PMID:14681479
- Sfrp1: (TS22, RNA in situ) PMID:14681479
- Ass1: (TS22, RNA in situ) PMID:14681479
- Amy1 (amylase 1, salivary): (TS22, RNA in situ) PMID:14681479
- Cpne4: (TS23, RNA in situ) PMID:21267068
- Lig1: (TS22, RNA in situ) PMID:14681479
- Nampt: (TS22, RNA in situ) PMID:14681479
- Htr5a (5-hydroxytryptamine (serotonin) receptor 5A): (TS28, RT-PCR)
- Slc17a6: (TS23, RNA in situ) PMID:21267068
- Pla2g10: (TS22, RNA in situ) PMID:14681479
- Bmi1: (TS22, RNA in situ) PMID:14681479
- Ap2m1: (TS22, RNA in situ) PMID:14681479
- Bcan: (TS22, RNA in situ) PMID:14681479; (TS22, RNA in situ) PMID:17953485
- Fasn: (TS22, RNA in situ) PMID:14681479
- Slc6a15: (TS23, RNA in situ) PMID:21267068
- Lrp1: (TS23, RNA in situ) PMID:7514554
- Sfrp5: (TS22, RNA in situ) PMID:14681479
- Map4k3: (TS22, RNA in situ) PMID:14681479
- Gpx8: (TS22, RNA in situ) PMID:14681479
- Bmpr1a: (TS22, RNA in situ) PMID:14681479
- Ca12: (TS22, RNA in situ) PMID:14681479
- Cntn1: (TS22, RNA in situ) PMID:14681479
- Hs6st1: (TS22, RNA in situ) PMID:14681479
- Atp6v0a1: (TS22, RNA in situ) PMID:14681479
- Mid2: (TS22, RNA in situ) PMID:14681479
- Islr2 (immunoglobulin superfamily containing leucine-rich repeat 2): (TS22, RNA in situ) PMID:14681479
- Olig1: (TS22, RNA in situ) PMID:10719889
- Nme2: (TS22, RNA in situ) PMID:14681479
- Tmod3: (TS22, RNA in situ) PMID:14681479
- Zfp788: (TS22, RNA in situ) PMID:14681479
- Syne2 (spectrin repeat containing, nuclear envelope 2): (TS22, RNA in situ) PMID:14681479
- Fgf2: (TS20, immunohistochemistry) PMID:11819092
- Mid1ip1: (TS22, RNA in situ) PMID:15070402
- Dpf2 (double PHD fingers 2): (TS22, RNA in situ) PMID:14681479
- Dusp26: (TS23, RNA in situ) PMID:21267068
- Ehhadh: (TS22, RNA in situ) PMID:14681479
- Gap43 (growth associated protein 43): (TS20, immunohistochemistry) PMID:12106019; (TS20, RNA in situ) PMID:12106019; 6 more
- Nsf: (TS22, RNA in situ) PMID:14681479
- Slc39a1: (TS22, RNA in situ) PMID:14681479
- Clasp2: (TS23, RNA in situ) PMID:21267068
- Dgkg: (TS22, RNA in situ) PMID:14681479
- Adcy5: (TS28, RNA in situ) PMID:16615126; (TS22, RNA in situ) PMID:14681479
- Dcn: (TS22, RNA in situ) PMID:14681479
- Hoxb4: (TS20, RNA in situ) PMID:2576400; (TS22, RNA in situ) PMID:14681479
- Rgs5: (TS28, RT-PCR)
- Dlg4: (TS28, western) PMID:34799629
- Vdr: (TS22, RNA in situ) PMID:14681479
- Gad2: (TS22, RNA in situ) PMID:17953485; (TS22, RNA in situ) PMID:14681479; 1 more
- Igf2: (TS22, RNA in situ) PMID:14681479; (TS28, northern) PMID:7607083
- Atp6v1d: (TS22, RNA in situ) PMID:14681479
- Mir3099 (microRNA 3099): (TS28, RT-PCR) PMID:21466694
- Kdm6b (KDM1 lysine (K)-specific demethylase 6B): (TS26, RNA in situ) PMID:23103168
- Ms4a3: (TS23, immunohistochemistry) PMID:15704002; (TS22, immunohistochemistry) PMID:15704002
- Hoxa5: (TS20, RNA in situ) PMID:7918106
- Nr2f2: (TS20, RNA in situ) PMID:7708064; (TS22, RNA in situ) PMID:14681479
- Rnf149: (TS22, RNA in situ) PMID:14681479
- Slc7a4: (TS23, RNA in situ) PMID:21267068; (TS22, RNA in situ) PMID:14681479
- Tub: (TS20, RNA in situ) PMID:9700199; (TS24, RNA in situ) PMID:9700199
- Camk2n1os: (TS28, RT-PCR) PMID:20693275
- Setd5: (TS22, RNA in situ) PMID:14681479
- Mc4r: (TS22, RNA in situ) PMID:14681479
- Cdh6: (TS22, RNA in situ) PMID:14681479
- Gucy1a1 (guanylate cyclase 1, soluble, alpha 1): (TS22, RNA in situ) PMID:14681479
- Aldh2: (TS22, RNA in situ) PMID:14681479
- Cdo1: (TS22, RNA in situ) PMID:14681479
- Mcm5: (TS22, RNA in situ) PMID:14681479
- Gas5: (TS22, RNA in situ) PMID:14681479
- Sem1: (TS22, RNA in situ) PMID:14681479
- Apoe: (TS22, RNA in situ) PMID:14681479
- Kdm5c: (TS27, RT-PCR) PMID:31691806
- Spast: (TS22, RNA in situ) PMID:14681479
- Ampd2: (TS22, RNA in situ) PMID:14681479
- Ivd: (TS22, RNA in situ) PMID:14681479
- Tle5: (TS22, RNA in situ) PMID:14681479
- Lrrtm2: (TS28, RNA in situ) PMID:12676565
- Fgf15 (fibroblast growth factor 15): (TS22, RNA in situ) PMID:17953485; (TS22, RNA in situ) PMID:14681479
- Syt5: (TS22, RNA in situ) PMID:14681479
- Rara: (TS22, RNA in situ) PMID:14681479
- Hsd11b2: (TS22, RNA in situ) PMID:14681479
- Scg5: (TS28, RNA in situ) PMID:7824189
- Cemip2: (TS22, RNA in situ) PMID:14681479; (TS22, RNA in situ) PMID:17953485
- Dusp10: (TS22, RNA in situ) PMID:14681479
- Sult2b1: (TS22, RNA in situ) PMID:14681479
- Hmgn1: (TS22, RNA in situ) PMID:14681479
- Twf1: (TS22, RNA in situ) PMID:14681479
- Epha8: (TS22, RNA in situ) PMID:14681479
- Rora: (TS22, RNA in situ) PMID:14681479; (TS22, RNA in situ) PMID:17953485
- Pdxp: (TS22, RNA in situ) PMID:14681479
- Traf4: (TS22, RNA in situ) PMID:14681479
- Atp1b2 (ATPase, Na+/K+ transporting, beta 2 polypeptide): (TS22, RNA in situ) PMID:14681479; (TS28, western) PMID:28373281
- Kpna2: (TS22, RNA in situ) PMID:14681479
- Aldh4a1: (TS22, RNA in situ) PMID:14681479
- Fez1 (fasciculation and elongation protein zeta 1): (TS28, western) PMID:18647754
- Tecpr1: (TS22, RNA in situ) PMID:17953485
- Sorcs1: (TS22, RNA in situ) PMID:11201086
- Gpr151: (TS28, RT-PCR)
- Ptprd: (TS22, RNA in situ) PMID:14681479; (TS28, western) PMID:27026654
- Otp: (TS22, RNA in situ) PMID:14681479
- Hsd17b4: (TS22, RNA in situ) PMID:14681479
- Mafg (Maf bZIP transcription factor G): (TS22, RNA in situ) PMID:14681479
- Nes (nestin): (TS22, immunohistochemistry) PMID:19853839; (TS22, immunohistochemistry) PMID:17604699; 1 more
- Trerf1: (TS28, RNA in situ) PMID:12556907
- Itpk1: (TS22, RNA in situ) PMID:14681479
- Matn4: (TS28, immunohistochemistry) PMID:11279097
- Tusc3: (TS22, RNA in situ) PMID:14681479
- Gnao1: (TS22, RNA in situ) PMID:14681479
- Calu: (TS26, RNA in situ) PMID:22178608; (TS20, RNA in situ) PMID:22178608; 2 more
- Dmrta2: (TS22, RNA in situ) PMID:14681479
- Nos3: (TS22, RNA in situ) PMID:14681479
- Gm20186: (TS22, RNA in situ) PMID:14681479
- Slc37a4: (TS22, RNA in situ) PMID:14681479
- Fbxo25: (TS22, RNA in situ) PMID:16278047
- 9130024F11Rik: (TS22, RNA in situ) PMID:14681479; (TS22, RNA in situ) PMID:17953485
- Acsbg1: (TS22, RNA in situ) PMID:14681479

Structure: medulla oblongata
Identifier: EMAPA:17550
Parent terms: part of hindbrain
Child terms with annotated genes: medulla oblongata floor plate (95); medulla oblongata lateral wall (1293); medulla oblongata roof (93); area postrema (11); cuneate nucleus (19); dorsal motor nucleus of vagus nerve (27); gigantocellular reticular nucleus (23); hypoglossal nucleus (26); lateral reticular nucleus (14); medial vestibular nucleus (14); nucleus ambiguus (10); raphe magnus nucleus (6); raphe pallidus nucleus (4); solitary tract nucleus (23); spinal vestibular nucleus (8); pyramidal decussation (2); magnocellular reticular nucleus (1)
